mitotic DNA replication checkpoint (GO:0033314)
Drosophila melanogaster, FlyEnrichr library GO Biological Process 2018

Set type: genes annotated to a Gene Ontology biological process

Genes (10):
- grp (grapes)
- mei-41 (meiotic 41)
- Orc1 (Origin recognition complex subunit 1)
- mus101 (mutagen-sensitive 101)
- Cdc6 (Cell division cycle 6)
- mus304 (mutagen-sensitive 304)
- Hus1-like (Hus1-like)
- Rad17 (Rad17)
- Claspin (claspin)
- Dsor1 (Downstream of raf1)
